Organism: Danio rerio
Source: Alliance of Genome Resources disease annotations
Evidence codes: IEA electronic annotation

Associated genes (1):
- ptrhd1 (peptidyl-tRNA hydrolase domain containing 1): implicated via orthology, IEA based on PTRHD1 (Hsa)

Disease: secondary Parkinson disease
Conditions which feature clinical manifestations resembling primary Parkinson's disease that are caused by a known or suspected condition. Examples include parkinsonism caused by vascular injury, drugs, trauma, toxin exposure, neoplasms, infections and degenerative or hereditary conditions. Clinical features may include bradykinesia, rigidity, parkinsonian gait, and masked facies. In general, tremor is less prominent in secondary parkinsonism than in the primary form. (From Joynt, Clinical Neurology, 1998, Ch38, pp39-42)
Identifier: DOID:13548
Synonyms: atherosclerotic parkinsonism; disorder presenting primarily with parkinsonism; secondary Parkinson's disease; secondary parkinsonism; Secondary Vascular Parkinson's Disease; secondary vascular Parkinson disease
Parent terms: is a Parkinsonism; is a neurodegenerative disease
